Organism: Homo sapiens
Source: miEAA, GO Annotations indirect mature

microRNAs (14):
hsa-miR-1262 hsa-miR-26b-5p hsa-miR-335-5p hsa-miR-3652 hsa-miR-4430 hsa-miR-4505 hsa-miR-4701-3p hsa-miR-5589-5p hsa-miR-5787 hsa-miR-6736-5p hsa-miR-6760-5p hsa-miR-6776-5p hsa-miR-6842-3p hsa-miR-889-5p

microRNA set: bundle of His cell to Purkinje myocyte communication by electrical coupling (GO:0086054)
